microRNA set: GGCGCGC
Species: Mus musculus
Database: miEAA, miRBase Seed family mature

microRNAs (1):
- mmu-miR-6936-3p
